Influenza A virus (A/Henry/1936(H1N1)): curated Gene Ontology annotations
Source: UniProt-GOA
Evidence codes: ISS sequence or structural similarity

host cell cytoplasm (cellular component, GO:0030430)
- PA (Protein PA-X): located in, ISS

host cell nucleus (cellular component, GO:0042025)
- PA: located in, ISS

symbiont-mediated suppression of host cytoplasmic pattern recognition receptor signaling pathway via inhibition of MAVS activity (biological process, GO:0039545)
- PB1 (Protein PB1-F2): involved in, ISS
